SPON1-AS1
Homo sapiens, Enrichr library lncHUB lncRNA Co-Expression

Set type: genes whose expression correlates most with the named gene across public RNA-seq samples
Resource: https://amp.pharm.mssm.edu/lnchub/

Genes (100):
- GPR39 (G protein-coupled receptor 39)
- DYRK1B (dual specificity tyrosine phosphorylation regulated kinase 1B)
- SAMD10 (sterile alpha motif domain containing 10)
- LPAR3 (lysophosphatidic acid receptor 3)
- CLCF1 (cardiotrophin like cytokine factor 1)
- PARS2 (prolyl-tRNA synthetase 2, mitochondrial)
- FOLR1 (folate receptor alpha)
- ARHGAP39 (Rho GTPase activating protein 39)
- RFX1 (regulatory factor X1)
- DOK7 (docking protein 7)
- SOX12 (SRY-box transcription factor 12)
- CLDN16 (claudin 16)
- EHMT2 (euchromatic histone lysine methyltransferase 2)
- FCHO1 (FCH and mu domain containing endocytic adaptor 1)
- FAM181A (family with sequence similarity 181 member A)
- ZNF250 (zinc finger protein 250)
- KCNK15 (potassium two pore domain channel subfamily K member 15)
- MUC16 (mucin 16, cell surface associated)
- CCDC6 (coiled-coil domain containing 6)
- LYPD6B (LY6/PLAUR domain containing 6B)
- HOXD4 (homeobox D4)
- UBE2E2 (ubiquitin conjugating enzyme E2 E2)
- PTGS1 (prostaglandin-endoperoxide synthase 1)
- IRF2BPL (interferon regulatory factor 2 binding protein like)
- ZNF467 (zinc finger protein 467)
- BLACAT1 (BLACAT1 overlapping LEMD1 locus)
- FGF18 (fibroblast growth factor 18)
- CCDC89 (coiled-coil domain containing 89)
- PNOC (prepronociceptin)
- ZNF503 (zinc finger protein 503)
- TENM4 (teneurin transmembrane protein 4)
- TMEM278 (transmembrane protein 278)
- ERF (ETS2 repressor factor)
- PTPRS (protein tyrosine phosphatase receptor type S)
- WT1 (WT1 transcription factor)
- CXXC5 (CXXC finger protein 5)
- CLDN3 (claudin 3)
- XPR1 (xenotropic and polytropic retrovirus receptor 1)
- WIZ (WIZ zinc finger)
- ZBTB46 (zinc finger and BTB domain containing 46)
- TEX22 (testis expressed 22)
- DOK5 (docking protein 5)
- FBXO21 (F-box protein 21)
- WNT7A (Wnt family member 7A)
- SPON1 (spondin 1)
- NUAK2 (NUAK family kinase 2)
- LEMD1 (LEM domain containing 1)
- RPS10 (ribosomal protein S10)
- NR2F6 (nuclear receptor subfamily 2 group F member 6)
- CDR2L (cerebellar degeneration related protein 2 like)
- FAM171A2 (family with sequence similarity 171 member A2)
- KLK7 (kallikrein related peptidase 7)
- ZMYM3 (zinc finger MYM-type containing 3)
- ZSWIM4 (zinc finger SWIM-type containing 4)
- EMX2 (empty spiracles homeobox 2)
- RAI2 (retinoic acid induced 2)
- ATP6V1B1 (ATPase H+ transporting V1 subunit B1)
- ANKRD6 (ankyrin repeat domain 6)
- RBM38 (RNA binding motif protein 38)
- INPPL1 (inositol polyphosphate phosphatase like 1)
- CTXN1 (cortexin 1)
- KLK6 (kallikrein related peptidase 6)
- PELI2 (pellino E3 ubiquitin protein ligase family member 2)
- CTCFL (CCCTC-binding factor like)
- NXNL2 (nucleoredoxin like 2)
- SSPN (sarcospan)
- BCAM (basal cell adhesion molecule (Lutheran blood group))
- VPS37D (VPS37D subunit of ESCRT-I)
- LYPD1 (LY6/PLAUR domain containing 1)
- CHCHD3 (coiled-coil-helix-coiled-coil-helix domain containing 3)
- VDAC2 (voltage dependent anion channel 2)
- C20orf204 (chromosome 20 open reading frame 204)
- AHDC1 (AT-hook DNA binding motif containing 1)
- SRGAP3 (SLIT-ROBO Rho GTPase activating protein 3)
- NPFFR1 (neuropeptide FF receptor 1)
- TTC28 (tetratricopeptide repeat domain 28)
- HOXD3 (homeobox D3)
- HOXD1 (homeobox D1)
- LZTS3 (leucine zipper tumor suppressor family member 3)
- RNF150 (ring finger protein 150)
- NRBP2 (nuclear receptor binding protein 2)
- MEIS1 (Meis homeobox 1)
- FZD3 (frizzled class receptor 3)
- PRKCI (protein kinase C iota)
- NPR1 (natriuretic peptide receptor 1)
- THSD4 (thrombospondin type 1 domain containing 4)
- CMTM7 (CKLF like MARVEL transmembrane domain containing 7)
- HOXC4 (homeobox C4)
- ZFP92 (ZFP92 zinc finger protein)
- IER5L (immediate early response 5 like)
- OBP2A (odorant binding protein 2A)
- ADRA2C (adrenoceptor alpha 2C)
- FAM90A1 (family with sequence similarity 90 member A1)
- RCN2 (reticulocalbin 2)
- MAP1S (microtubule associated protein 1S)
- ST6GALNAC5 (ST6 N-acetylgalactosaminide alpha-2,6-sialyltransferase 5)
- ASCC1 (activating signal cointegrator 1 complex subunit 1)
- SOX17 (SRY-box transcription factor 17)
- KLHL14 (kelch like family member 14)
- AGBL5 (AGBL carboxypeptidase 5)
